# Absent/hypoplastic coccyx

Organism: Homo sapiens
Source: Human Phenotype Ontology gene annotations

Genes with this phenotype in their diseases (1):
- FUCA1 (alpha-L-fucosidase 1): fucosidosis (OMIM:230000)

Identifier: HP:0008436
Synonyms: Absent/small tailbone; Absent/underdeveloped tailbone
Parent terms: is a Aplasia/Hypoplasia of the sacrum
